# dominant beta-thalassemia

Organism: Homo sapiens
Source: GenCC gene-disease validity submissions

Genes (1):
- HBB (hemoglobin subunit beta): definitive (autosomal dominant, ClinGen) PMID:1958498 PMID:1971109; strong (autosomal dominant, Labcorp Genetics (formerly Invitae)) PMID:1199518 PMID:1971109; supportive (autosomal dominant, Orphanet) PMID:21886666; strong (autosomal dominant, PanelApp Australia) PMID:20301599 PMID:29700171; 1 more

Identifier: MONDO:0011381
